# NuA4 histone acetyltransferase complex binding

Organism: Homo sapiens
Source: Gene Ontology annotations
Aspect: molecular function
Evidence codes: IDA direct assay

Binding to a NuA4 histone acetyltransferase complex.

Genes annotated directly (1):
- MBTD1 (mbt domain containing 1): enables, IDA (part of double-strand break repair via homologous recombination; occurs in site of double-strand break; has input NuA4 histone acetyltransferase complex; directly positively regulates histone H4K20me2 reader activity) PMID:32209463

Identifier: GO:0062060
Parent terms: is a protein-containing complex binding
